PMC7850495-pone.0246356.s001.docx-0-ACVR1B ACVR1B
Homo sapiens, Enrichr library Rummagene kinases

Study: PMC7850495
Set type: gene sets mined from supplementary tables of open-access papers
Resource: https://rummagene.com/

Genes (16):
- ACVR2A (activin A receptor type 2A)
- ALK (ALK receptor tyrosine kinase)
- AMER1 (APC membrane recruitment protein 1)
- APC (APC regulator of Wnt signaling pathway)
- ARID1A (AT-rich interaction domain 1A)
- ATM (ATM serine/threonine kinase)
- AXIN2 (axin 2)
- BRAF (B-Raf proto-oncogene, serine/threonine kinase)
- BRCA1 (BRCA1 DNA repair associated)
- BRCA2 (BRCA2 DNA repair associated)
- CTNNB1 (catenin beta 1)
- DKK1 (dickkopf Wnt signaling pathway inhibitor 1)
- DKK2 (dickkopf Wnt signaling pathway inhibitor 2)
- DKK3 (dickkopf Wnt signaling pathway inhibitor 3)
- DKK4 (dickkopf Wnt signaling pathway inhibitor 4)
- EGFR (epidermal growth factor receptor)
